Organism: Homo sapiens
Source: miEAA, GO Annotations indirect mature

microRNAs (90):
- hsa-miR-511-3p
- hsa-miR-548az-5p
- hsa-miR-4477b
- hsa-miR-195-5p
- hsa-miR-5697
- hsa-let-7b-5p
- hsa-miR-192-5p
- hsa-miR-6831-5p
- hsa-miR-6844
- hsa-miR-19b-3p
- hsa-miR-548at-5p
- hsa-miR-4282
- hsa-miR-3144-3p
- hsa-miR-1468-3p
- hsa-miR-376a-2-5p
- hsa-miR-5011-5p
- hsa-miR-95-5p
- hsa-miR-103a-3p
- hsa-miR-6892-5p
- hsa-miR-3942-5p
- hsa-let-7a-3p
- hsa-miR-4640-3p
- hsa-miR-26b-5p
- hsa-miR-19a-3p
- hsa-miR-190a-3p
- hsa-miR-1277-5p
- hsa-miR-4431
- hsa-miR-15b-5p
- hsa-miR-4789-5p
- hsa-miR-1297
- hsa-miR-497-5p
- hsa-miR-128-3p
- hsa-miR-1185-1-3p
- hsa-miR-98-3p
- hsa-miR-548aj-5p
- hsa-miR-6798-3p
- hsa-miR-6792-5p
- hsa-miR-376a-5p
- hsa-miR-26a-5p
- hsa-miR-548aw
- hsa-miR-4666a-3p
- hsa-miR-196b-5p
- hsa-miR-196a-5p
- hsa-miR-16-5p
- hsa-miR-4475
- hsa-miR-548g-5p
- hsa-miR-548n
- hsa-miR-570-3p
- hsa-miR-33a-3p
- hsa-miR-548f-5p
- hsa-miR-6838-5p
- hsa-miR-424-5p
- hsa-miR-374c-5p
- hsa-miR-125a-3p
- hsa-miR-7856-5p
- hsa-miR-223-5p
- hsa-miR-4528
- hsa-let-7f-1-3p
- hsa-miR-548x-5p
- hsa-miR-4465
- hsa-miR-300
- hsa-miR-3924
- hsa-let-7b-3p
- hsa-miR-548t-5p
- hsa-miR-3152-3p
- hsa-miR-4703-5p
- hsa-miR-125a-5p
- hsa-miR-10a-5p
- hsa-miR-655-3p
- hsa-miR-574-5p
- hsa-miR-4698
- hsa-let-7f-2-3p
- hsa-miR-27a-3p
- hsa-miR-643
- hsa-miR-125b-5p
- hsa-miR-6716-5p
- hsa-miR-381-3p
- hsa-miR-3927-3p
- hsa-miR-9-5p
- hsa-miR-3163
- hsa-miR-548e-5p
- hsa-miR-2113
- hsa-miR-1185-2-3p
- hsa-miR-1258
- hsa-miR-1250-3p
- hsa-miR-27b-3p
- hsa-miR-215-5p
- hsa-miR-4423-3p
- hsa-miR-6867-5p
- hsa-miR-15a-5p

microRNA set: positive regulation of DNA endoreduplication (GO:0032877)
